Organism: Mus musculus (genes given as human orthologs)
Source: ChEA3, literature ChIP-seq library
Content: genes bound by the factor in one published ChIP-seq study

Putative targets (112):
ACSM1 ADAM12 ADAMTSL1 ADD3 AHDC1 ASB15 ASPSCR1 ASXL1 BAG1 BCL2L10 C1RL CACNB4 CAMK1D CCDC148 CCDC159 CCDC6 CCDC91 CEP78 CHIT1 CHN1 CREB3L2 CSNK1G1 CTCF CTNNAL1 CWC22
CYGB DAB2IP DAZAP2 DCDC2 DIS3L2 DNMT3A DPP6 DYNLRB1 EIF3J EPC1 FAM53A FAM53B FHIT FKBP15 GALNT6 GLB1L HACD2 HSP90B1 IFT80 IL1RAPL2 ITGA9 KDR KHK KIF15 LHPP
LONRF1 LRRC2 LRRC7 LTBP4 MAD1L1 MAPRE3 MBNL2 MCM10 MCTP1 METTL15 MIGA2 MTR MYB MYCBPAP NALCN NEK11 NFX1 NPAS2 NPAT NR3C1 NUCLEOLIN OFCC1 OSBPL1A PCCB PDIA5
PGM5 PHC3 PHETA2 PIGR PSMD14 PTAR1 PYCR3 RAB11FIP3 ROBO2 RTEL1 RYR1 SARNP SF3A3 SLC25A12 SLC2A9 SLC30A8 SLC9C1 SLMAP SNHG14 SNORD82 SORCS1 SPAG6 STAMBPL1 SYT9 TENM4
TIA1 TMED10 TOMM70 TPD52L1 TRAPPC9 TRHDE TRIO TSC22D1 TSSK1A TXNRD3 UBE2F UPF2

Experiment (factor, PMID, method, cell type, species): PRDM16 22522345 CHIPCHIP PALATEMESENCHYMAL MOUSE
